histone H4K8 acetyltransferase activity (GO:0043996)
Homo sapiens, miEAA, GO Annotations indirect mature

microRNAs (304):
hsa-let-7a-2-3p, hsa-let-7a-3p, hsa-let-7b-3p, hsa-let-7b-5p, hsa-let-7f-1-3p, hsa-let-7f-2-3p, hsa-let-7g-3p, hsa-let-7g-5p, hsa-miR-1-3p, hsa-miR-106a-3p, hsa-miR-106b-5p, hsa-miR-10a-5p, hsa-miR-1185-1-3p, hsa-miR-1185-2-3p, hsa-miR-1202, hsa-miR-1204, hsa-miR-1207-5p, hsa-miR-122-5p, hsa-miR-1234-3p, hsa-miR-124-3p, hsa-miR-1245b-3p, hsa-miR-1248, hsa-miR-1255a, hsa-miR-1255b-5p, hsa-miR-127-5p,
hsa-miR-1273h-5p, hsa-miR-1275, hsa-miR-1277-5p, hsa-miR-128-3p, hsa-miR-1285-5p, hsa-miR-1286, hsa-miR-1294, hsa-miR-1296-3p, hsa-miR-1302, hsa-miR-1343-5p, hsa-miR-138-5p, hsa-miR-142-3p, hsa-miR-143-3p, hsa-miR-143-5p, hsa-miR-145-5p, hsa-miR-155-5p, hsa-miR-17-3p, hsa-miR-181d-3p, hsa-miR-183-5p, hsa-miR-185-5p, hsa-miR-186-5p, hsa-miR-188-5p, hsa-miR-18a-3p, hsa-miR-1908-5p, hsa-miR-190a-3p,
hsa-miR-1910-3p, hsa-miR-192-5p, hsa-miR-193b-3p, hsa-miR-193b-5p, hsa-miR-1976, hsa-miR-21-5p, hsa-miR-2114-3p, hsa-miR-214-3p, hsa-miR-215-3p, hsa-miR-216a-3p, hsa-miR-219a-2-3p, hsa-miR-219b-3p, hsa-miR-221-3p, hsa-miR-223-5p, hsa-miR-2277-3p, hsa-miR-2467-3p, hsa-miR-2681-5p, hsa-miR-2682-5p, hsa-miR-26b-5p, hsa-miR-296-3p, hsa-miR-300, hsa-miR-3065-3p, hsa-miR-30a-5p, hsa-miR-30b-3p, hsa-miR-30b-5p,
hsa-miR-30c-5p, hsa-miR-30d-5p, hsa-miR-30e-5p, hsa-miR-3122, hsa-miR-3134, hsa-miR-3135b, hsa-miR-3150a-3p, hsa-miR-3150b-3p, hsa-miR-3154, hsa-miR-3163, hsa-miR-3170, hsa-miR-3175, hsa-miR-3177-5p, hsa-miR-3179, hsa-miR-3191-3p, hsa-miR-3192-5p, hsa-miR-3194-5p, hsa-miR-3197, hsa-miR-320e, hsa-miR-324-3p, hsa-miR-331-3p, hsa-miR-335-5p, hsa-miR-342-5p, hsa-miR-34b-5p, hsa-miR-3614-5p,
hsa-miR-3652, hsa-miR-3664-5p, hsa-miR-3681-3p, hsa-miR-3689a-3p, hsa-miR-3689b-3p, hsa-miR-3689c, hsa-miR-3714, hsa-miR-377-5p, hsa-miR-378a-5p, hsa-miR-381-3p, hsa-miR-382-3p, hsa-miR-383-3p, hsa-miR-3913-5p, hsa-miR-3919, hsa-miR-3927-3p, hsa-miR-3928-5p, hsa-miR-3934-3p, hsa-miR-3972, hsa-miR-410-3p, hsa-miR-425-5p, hsa-miR-4257, hsa-miR-4260, hsa-miR-4280, hsa-miR-4289, hsa-miR-4292,
hsa-miR-4298, hsa-miR-4306, hsa-miR-4308, hsa-miR-4316, hsa-miR-4328, hsa-miR-4425, hsa-miR-4427, hsa-miR-4430, hsa-miR-4434, hsa-miR-4435, hsa-miR-4447, hsa-miR-4451, hsa-miR-4454, hsa-miR-4463, hsa-miR-4468, hsa-miR-4472, hsa-miR-4481, hsa-miR-449c-5p, hsa-miR-450a-2-3p, hsa-miR-4516, hsa-miR-4525, hsa-miR-4534, hsa-miR-4635, hsa-miR-4639-3p, hsa-miR-4642,
hsa-miR-4654, hsa-miR-4655-5p, hsa-miR-4659a-5p, hsa-miR-4659b-5p, hsa-miR-4665-3p, hsa-miR-4665-5p, hsa-miR-4666a-3p, hsa-miR-4668-3p, hsa-miR-4676-5p, hsa-miR-4680-3p, hsa-miR-4684-3p, hsa-miR-4716-3p, hsa-miR-4719, hsa-miR-4723-5p, hsa-miR-4736, hsa-miR-4745-5p, hsa-miR-4756-3p, hsa-miR-4761-3p, hsa-miR-4763-3p, hsa-miR-4769-5p, hsa-miR-4770, hsa-miR-4776-3p, hsa-miR-4784, hsa-miR-4789-5p, hsa-miR-4797-5p,
hsa-miR-488-3p, hsa-miR-491-5p, hsa-miR-497-5p, hsa-miR-500b-3p, hsa-miR-501-5p, hsa-miR-5010-3p, hsa-miR-5010-5p, hsa-miR-5011-5p, hsa-miR-504-3p, hsa-miR-5088-3p, hsa-miR-5088-5p, hsa-miR-510-3p, hsa-miR-511-3p, hsa-miR-511-5p, hsa-miR-5187-3p, hsa-miR-5187-5p, hsa-miR-526b-5p, hsa-miR-541-3p, hsa-miR-545-3p, hsa-miR-545-5p, hsa-miR-548an, hsa-miR-548as-3p, hsa-miR-548q, hsa-miR-5572, hsa-miR-5582-5p,
hsa-miR-5590-5p, hsa-miR-562, hsa-miR-5681a, hsa-miR-5683, hsa-miR-5692a, hsa-miR-5693, hsa-miR-5698, hsa-miR-5703, hsa-miR-574-5p, hsa-miR-575, hsa-miR-576-5p, hsa-miR-580-5p, hsa-miR-6086, hsa-miR-6088, hsa-miR-6126, hsa-miR-6132, hsa-miR-6134, hsa-miR-625-5p, hsa-miR-6499-3p, hsa-miR-650, hsa-miR-6500-3p, hsa-miR-6505-5p, hsa-miR-6510-5p, hsa-miR-6511a-5p, hsa-miR-654-5p,
hsa-miR-663a, hsa-miR-663b, hsa-miR-6715a-3p, hsa-miR-6728-5p, hsa-miR-6730-5p, hsa-miR-6731-5p, hsa-miR-6735-3p, hsa-miR-6736-3p, hsa-miR-6744-5p, hsa-miR-6751-5p, hsa-miR-6757-5p, hsa-miR-6763-5p, hsa-miR-6765-5p, hsa-miR-6769a-5p, hsa-miR-6769b-5p, hsa-miR-6770-5p, hsa-miR-6771-3p, hsa-miR-6773-3p, hsa-miR-6779-5p, hsa-miR-6780a-5p, hsa-miR-6782-5p, hsa-miR-6787-3p, hsa-miR-6787-5p, hsa-miR-6790-3p, hsa-miR-6791-5p,
hsa-miR-6794-3p, hsa-miR-6794-5p, hsa-miR-6795-5p, hsa-miR-6801-5p, hsa-miR-6803-5p, hsa-miR-6806-3p, hsa-miR-6808-5p, hsa-miR-6821-3p, hsa-miR-6822-3p, hsa-miR-6823-3p, hsa-miR-6825-5p, hsa-miR-6828-5p, hsa-miR-6830-3p, hsa-miR-6831-5p, hsa-miR-6836-5p, hsa-miR-6840-3p, hsa-miR-6844, hsa-miR-6854-5p, hsa-miR-6855-5p, hsa-miR-6858-3p, hsa-miR-6861-3p, hsa-miR-6864-5p, hsa-miR-6866-3p, hsa-miR-6867-5p, hsa-miR-6870-5p,
hsa-miR-6879-3p, hsa-miR-6887-5p, hsa-miR-6893-5p, hsa-miR-7106-5p, hsa-miR-7107-5p, hsa-miR-7108-5p, hsa-miR-7109-5p, hsa-miR-7111-5p, hsa-miR-7150, hsa-miR-7155-5p, hsa-miR-7515, hsa-miR-758-3p, hsa-miR-765, hsa-miR-7851-3p, hsa-miR-7856-5p, hsa-miR-8063, hsa-miR-8068, hsa-miR-8082, hsa-miR-8085, hsa-miR-873-3p, hsa-miR-877-3p, hsa-miR-885-3p, hsa-miR-891a-3p, hsa-miR-92a-1-5p, hsa-miR-92a-2-5p,
hsa-miR-939-5p, hsa-miR-940, hsa-miR-9500, hsa-miR-98-3p
